Organism: Homo sapiens
Source: Enrichr library GWAS Catalog 2025
Set type: genes mapped to variants associated with a trait
Resource: https://www.ebi.ac.uk/gwas

Genes (91):
AICDA, AIF1, APCDD1, ATF6B, ATP8A1, BTNL2, CACNA2D3, CARD9, CAV3, CCR7, CDC73, CDSN, CFL2, CLEC4E, CLNK, DCLK3, DDR1, DUSP22, EHMT2, EPHB4, FCGR2A, FCGR3A, FOXG1, FRMD4A, GATA3,
GPR65, GPX5, GPX6, GRXCR1, H2BC9, H3C8, HIVEP1, HLA-B, HLA-C, HLA-DOB, HLA-DPA1, HLA-DQA1, HLA-DQB1, HLA-DRA, HLA-DRB1, HLA-G, IL12B, IL6, KCNK10, KCNT2, KLF4, KLHL33, LILRA3, LILRB3, MICA,
MSH5, MSH6, MUC21, MUC22, NCR3, NOTCH4, NRBP1, OPCML, OR14J1, OR2B3, OR2J2, OR2J3, OSBP2, PCSK5, PLCG2, PPM1G, PPP2R2B, PRRC2A, PSMG1, PSORS1C1, PTK2B, RBFOX1, RBPJ, ROBO1, RPS9,
SAPCD1, SH2D1B, SLC14A2, SLC16A7, SNAPC4, SVEP1, TAFA5, TMEM114, TRANK1, TRIM31, TSBP1, UHMK1, VPS8, ZFPM2, ZMIZ1, ZNF521

Gene set: TAKAYASU ARTERITIS
